Organism: Schizosaccharomyces pombe
Source: PomBase single-locus phenotype annotations

Genes whose perturbation gives this phenotype (1):
- mad3 (mitotic spindle checkpoint protein Mad3): mad3-KEN2-AAA (amino_acid_mutation, Not assayed or wild type, Co-immunoprecipitation experiment) PMID:26882497

Phenotype: decreased extent and duration of protein-protein interaction
A molecular function phenotype in which the binding of one protein to another occurs to a lower extent, and for a shorter time, than normal. The relevant proteins may include the one encoded by the mutated gene, or may both be encoded by different genes.
Identifier: FYPO:0005784
Synonyms: decreased extent and duration of protein binding; decreased level and duration of protein-protein interaction; reduced extent and duration of protein-protein interaction
Parent terms: is a decreased protein-protein interaction; is a decreased duration of protein-protein interaction
